Organism: Caenorhabditis elegans
Source: WormBase anatomy annotations
Further genes annotated only to more specific terms: 721

Genes expressed here (3):
- folr-1 (FOLate Receptor homolog): WBPaper00066375
- mua-6 (Intermediate filament protein ifa-2): WBPaper00046518
- aat-1 (Large neutral amino acids transporter small subunit 1): WBPaper00060013

Structure: uterine-vulval cell
monoucleate interfacial cell between the uterus and vulva (uv1-uv3), four sets total (L/R, A/P)
Identifier: WBbt:0006790
Parent terms: is a hermaphrodite somatic gonadal cell; is a uterine epithelial cell; part of uterus
Child terms with annotated genes: uv1 (239); uv2 (356); uv3 (399)
